Gene set: ABI3
Species: Homo sapiens
Database: Harmonizome dataset Pathway Commons Protein-Protein Interactions
Description: ABI family, member 3. This gene encodes a member of an adaptor protein family. Members of this family encode proteins containing a homeobox homology domain, proline rich region and Src-homology 3 (SH3) domain, and are components of the Abi/WAVE complex which regulates actin polymerization. The encoded protein inhibits ectopic metastasis of tumor cells as well as cell migration. This may be accomplished through interaction with p21-activated kinase. Alternative splicing results in multiple transcript variants. [provided by RefSeq, Sep 2013] (NCBI Entrez Gene Database, 51225)
Link: http://www.ncbi.nlm.nih.gov/gene/51225
Set type: interacting protein
Association: protein-protein associations from low-throughput or high-throughput protein-protein interaction data
Measurement: association by data aggregation

Genes (22):
- ABI3BP (ABI family member 3 binding protein)
- CEP170P1 (centrosomal protein 170 pseudogene 1)
- CEP44 (centrosomal protein 44)
- CYFIP2 (cytoplasmic FMR1 interacting protein 2)
- DTNBP1 (dystrobrevin binding protein 1)
- EIF3H (eukaryotic translation initiation factor 3 subunit H)
- ENAH (ENAH actin regulator)
- HOMER1 (homer scaffold protein 1)
- HOMER3 (homer scaffold protein 3)
- KIAA0408 (KIAA0408)
- KRT15 (keratin 15)
- MAX (MYC associated transcriptional regulator X)
- MYC (MYC proto-oncogene, bHLH transcription factor)
- NUP58 (nucleoporin 58)
- PAK1 (p21 (RAC1) activated kinase 1)
- PAK2 (p21 (RAC1) activated kinase 2)
- RUNX1T1 (RUNX1 partner transcriptional co-repressor 1)
- SNAP23 (synaptosome associated protein 23)
- SOS1 (SOS Ras/Rac guanine nucleotide exchange factor 1)
- TMEM147 (transmembrane protein 147)
- WAS (WASP actin nucleation promoting factor)
- WASF2 (WASP family member 2)
